syntaxin binding (GO:0019905)
Caenorhabditis elegans, WormEnrichr library GO Molecular Function AutoRIF

Set type: genes linked to the term through PubMed papers that mention both

Genes (36):
egl-10 snap-29 ida-1 unc-64 aex-3 eat-16 tom-1 unc-31 slo-1 hal-3 gar-3 swip-10 glr-1 ral-1 rab-8 unc-75 ric-4 C56E6.2 rab-3 lgg-1 sfa-1 unc-79 exc-7 unc-18 unc-108
unc-13 unc-6 ykt-6 nsf-1 goa-1 unc-5 unc-10 daf-16 ogt-1 unc-43 egl-30
